Disease: Sporadic pheochromocytoma/secreting paraganglioma
Species: Homo sapiens
Database: Orphanet rare diseases and associated genes
Description: A rare, isolated, non-familial pheochromocytoma/paraganglioma tumor arising from neuroendocrine chromaffin cells of the adrenal medulla (pheochromocytoma) or from extra-adrenal chromaffin tissue (paraganglioma). The majority of these tumors are benign and the presenting symptoms are typically caused by the increased catecholamine production of the tumor, including hypertension (often paroxysmal), tachycardia, anxiety and/or excessive sweating.
Identifier: ORPHA:276621
Parent terms: is a Pheochromocytoma-paraganglioma

Associated genes (6):
- EPAS1 (endothelial PAS domain protein 1): disease-causing somatic mutation(s), PMID:23418310
- SDHB (succinate dehydrogenase complex iron sulfur subunit B): major susceptibility factor, PMID:12000816
- SDHD (succinate dehydrogenase complex subunit D): major susceptibility factor, PMID:12000816
- RET (ret proto-oncogene): major susceptibility factor, PMID:12000816
- DNMT3A (DNA methyltransferase 3 alpha): disease-causing germline mutation(s) (gain of function), PMID:29740169
- VHL (von Hippel-Lindau tumor suppressor): major susceptibility factor, PMID:12000816 PMID:27539324
